Hepatic Stellate Cells
Homo sapiens, Enrichr library PanglaoDB Augmented 2021

Set type: marker genes of a cell type
Resource: https://panglaodb.se/

Genes (132):
ACTA2 ADAM33 ADAMTS12 ADAMTS13 ADAMTS2 ADAMTS5 ADAMTSL1 ADGRL4 AGTR1 ALB ANGPTL2 ANTXR1 BGN C1QTNF1 C1QTNF5 C1R C1S CALD1 CCL2 CCN1 CCN2 CDH11 COL12A1 COL14A1 COL16A1
COL1A1 COL1A2 COL3A1 COL4A1 COL4A2 COL5A1 COL5A2 COL6A1 COL6A2 COL6A3 COLEC11 CRYAB CXCL12 CYGB DCN DDR2 DES DKK3 DPT EDNRA EFEMP2 EMILIN1 FAP FBN1 FBXL7
FGF10 FIBIN FMOD FN1 FNDC1 FOXF1 FRZB FSTL1 GFAP GJA1 HGF HSPB6 HTRA1 IGFBP3 IGFBP5 IGFBP6 IGFBP7 ISLR KCNJ8 LAMA2 LAMA4 LAMB2 LDB2 LMOD1 LUM
MEDAG MEG3 MFAP4 MMP2 MRGPRF MXRA5 MYB MYL9 NGFR NID2 NNMT NR1H4 OLFML3 PAMR1 PARVA PCDH18 PDGFRA PDGFRB PDZRN3 PHLDB1 PLPP3 PLSCR4 PNPLA3 PODN POSTN
PPARA PPARG PPP1R3C PRRX1 PTPN21 RASL12 RBP1 RELN RGS5 SEMA7A SLC8A1 SLIT3 SNAI2 SOD3 SPARC SRPX SRPX2 SULF1 SVEP1 SYP TAGLN TEK THBS2 THY1 TIMP1
TIMP3 TMEM47 TNS2 TPM2 VCL VEGFA WT1
